Compound: MAVACAMTEN
Species: Homo sapiens
Database: DGIdb

Targets (9):
- CYP2C19 (cytochrome P450 family 2 subfamily C member 19): PharmGKB
- MYH14 (myosin heavy chain 14): TTD
- MYH6 (myosin heavy chain 6): inhibitor; ChEMBL
- MYH7 (myosin heavy chain 7): inhibitor; ChEMBL
- MYH7B (myosin heavy chain 7B): inhibitor; ChEMBL
- MYL2 (myosin light chain 2): inhibitor; ChEMBL
- MYL3 (myosin light chain 3): inhibitor; ChEMBL
- MYL4 (myosin light chain 4): inhibitor; ChEMBL
- MYL7 (myosin light chain 7): inhibitor; ChEMBL
